Organism: Gallus gallus
Source: Gene Ontology annotations
Aspect: molecular function
Evidence codes: IBA biological aspect of ancestor; IDA direct assay; IEA electronic annotation; ISS sequence or structural similarity

Genes annotated directly (10):
- COCH (cochlin): enables, IEA; ISS
- CRTAP (cartilage associated protein): contributes to, IDA PMID:19419969; IBA
- DDR1 (discoidin domain receptor tyrosine kinase 1): enables, IBA
- DDR2 (discoidin domain receptor tyrosine kinase 2): enables, IBA; IEA
- LOX (lysyl oxidase): enables, IEA; ISS
- LUM (lumican): enables, IBA
- P3H1 (prolyl 3-hydroxylase 1): contributes to, IDA PMID:19419969
- P3H4 (prolyl 3-hydroxylase family member 4 (inactive)): contributes to, IBA
- PCOLCE2 (procollagen C-endopeptidase enhancer 2): enables, IBA; IEA
- PPIB (peptidylprolyl isomerase B (cyclophilin B)): contributes to, IDA PMID:19419969

Genes annotated directly: enables, IEA (27):
A0A8V0X5B8, ADAM9, ADGRG1, AEBP1, C1QTNF1, CCBE1, CHADL, COL6A1, COL6A6, CTSB, DDR2L, ECM2, HSD17B12, ITGA11, ITGA2, LRRC15, MMP13, MRC2, NID1, PAK1, PODN, RELL2, SERPINH1, TGFBI, TMEM131,
USH2A, VWF

Further genes annotated to more specific terms (3):
ITGA1, ITGB1, THBS1

GO term: collagen binding
Binding to collagen, a group of fibrous proteins of very high tensile strength that form the main component of connective tissue in animals. Collagen is highly enriched in glycine (some regions are 33% glycine) and proline, occurring predominantly as 3-hydroxyproline (about 20%).
Identifier: GO:0005518
Parent terms: is a protein-containing complex binding
Child terms with annotated genes: collagen V binding (2); collagen binding involved in cell-matrix adhesion (4)
